# negative regulation of ubiquitin-dependent protein catabolic process

Organism: Schizosaccharomyces pombe
Source: Gene Ontology annotations
Aspect: biological process
Evidence codes: IBA biological aspect of ancestor

Any process that stops, prevents, or reduces the frequency, rate or extent of ubiquitin-dependent protein catabolic process.

Genes annotated directly (1):
- bun62 (WD repeat-containing protein): involved in, IBA

Further genes annotated to more specific terms (3):
cdc2, rrp2, SPOM_SPAC17C9.11C

Identifier: GO:2000059
Parent terms: is a negative regulation of protein catabolic process; is a regulation of ubiquitin-dependent protein catabolic process
Regulates: negatively regulates ubiquitin-dependent protein catabolic process
Child terms with annotated genes: negative regulation of proteasomal ubiquitin-dependent protein catabolic process (3)
